Organism: Homo sapiens
Source: Human Phenotype Ontology gene annotations

Genes with this phenotype in their diseases (4):
- STAT3 (signal transducer and activator of transcription 3): STAT3-related early-onset multisystem autoimmune disease (OMIM:615952, 1/5)
- ABCA3 (ATP binding cassette subfamily A member 3): interstitial lung disease due to ABCA3 deficiency (OMIM:610921, 4/9)
- SFTPC (surfactant protein C): surfactant metabolism dysfunction, pulmonary, 2 (OMIM:610913, 3/11)
- SFTPB (surfactant protein B): surfactant metabolism dysfunction, pulmonary, 1 (OMIM:265120)

Phenotype: Desquamative interstitial pneumonitis
Diffuse filling of the distal airspaces of the lungs, the alveoli, with macrophages. Desquamative interstitial pneumonitis (DIP) is characterized additionally by thickened alveolar septa and by a sparse inflammatory infiltrate that often includes plasma cells and occasional eosinophils. The alveoli are lined by plump cuboidal pneumocytes. Lymphoid aggregates may be present.
Identifier: HP:0005942
Synonyms: Filling of the alveoli with alveolar macrophages
Parent terms: is a Abnormal pulmonary interstitial morphology
